# Te, Multiple tissues

Organism: Mus musculus
Source: singleCellBase
Tissue: Multiple tissues

Markers, PMID 32728699 (5):
Zeb2 Klf2 Klrg1 Tbx21 Cx3cr1

Papers: A committed tissue-resident memory T cell precursor within the circulating CD8+ effector T cell pool
